pectinesterase inhibitor activity
Arabidopsis thaliana, Gene Ontology annotations

Binds to and stops, prevents or reduces the activity of pectinesterase.

Identifier: GO:0046910
Parent terms: is a enzyme inhibitor activity
Aspect: molecular function
Evidence codes: IBA biological aspect of ancestor; IDA direct assay; IEA electronic annotation; IMP mutant phenotype

Genes annotated directly (16):
- PMEI1 (pectin methylesterase inhibitor 1): enables, IDA PMID:14675772; IEA; IBA
- AT4G25250 (Plant invertase/pectin methylesterase inhibitor superfamily protein): enables, IDA PMID:25826258; IDA PMID:28082716; IEA
- AT3G47380 (Plant invertase/pectin methylesterase inhibitor superfamily protein): enables, IDA PMID:28082716; IEA
- AT1G62760 (Plant invertase/pectin methylesterase inhibitor superfamily protein): enables, IDA PMID:28082716; IEA
- RHS12 (root hair specific 12): enables, IBA
- AT5G46960 (Plant invertase/pectin methylesterase inhibitor superfamily protein): enables, IDA PMID:28082716
- AT2G47670 (Plant invertase/pectin methylesterase inhibitor superfamily protein): enables, IDA PMID:23362209; IBA; IEA
- PMEI5 (Plant invertase/pectin methylesterase inhibitor superfamily protein): enables, IDA PMID:23129203; IEA; IBA
- AT5G20740 (Plant invertase/pectin methylesterase inhibitor superfamily protein): enables, IDA PMID:36147700; IEA
- AT1G56620 (Plant invertase/pectin methylesterase inhibitor superfamily protein): enables, IBA
- AT4G25260 (Plant invertase/pectin methylesterase inhibitor superfamily protein): enables, IDA PMID:29109147; IMP PMID:29109147; IEA
- AT5G04960 (Plant invertase/pectin methylesterase inhibitor superfamily): enables, IMP PMID:28181322; IBA
- AT3G62820 (Plant invertase/pectin methylesterase inhibitor superfamily protein): enables, IBA; IEA
- AT2G47050 (Plant invertase/pectin methylesterase inhibitor superfamily protein): enables, IDA PMID:32816352
- PMEI2 (pectin methylesterase inhibitor 2): enables, IDA PMID:14675772; IEA; IBA
- AT1G62770 (Plant invertase/pectin methylesterase inhibitor superfamily protein): enables, IDA PMID:28034952; IEA

Genes annotated directly: enables, IEA; IBA (13):
- AT1G11593 (Plant invertase/pectin methylesterase inhibitor superfamily protein)
- AT1G11362 (Plant invertase/pectin methylesterase inhibitor superfamily protein)
- AT1G50340 (Plant invertase/pectin methylesterase inhibitor superfamily protein)
- AT3G55680 (Plant invertase/pectin methylesterase inhibitor superfamily protein)
- AT1G50325 (Plant invertase/pectin methylesterase inhibitor superfamily protein)
- AT5G24370 (Plant invertase/pectin methylesterase inhibitor superfamily protein)
- AT1G09370 (Plant invertase/pectin methylesterase inhibitor superfamily protein)
- AT1G09360 (Plant invertase/pectin methylesterase inhibitor superfamily protein)
- AT3G27999 (Plant invertase/pectin methylesterase inhibitor superfamily protein)
- AT3G49330 (Plant invertase/pectin methylesterase inhibitor superfamily protein)
- AT3G17230 (plant invertase/pectin methylesterase inhibitor superfamily protein)
- AT1G48010 (Plant invertase/pectin methylesterase inhibitor superfamily protein)
- AT4G03945 (Plant invertase/pectin methylesterase inhibitor superfamily protein)

Genes annotated directly: enables, IEA (24):
AT1G10770 AT1G14890 AT1G56100 AT1G70720 AT2G01610 AT2G15345 AT2G31425 AT3G05741 AT3G12880 AT3G17150 AT3G17152 AT3G17225 AT3G17227 AT3G36659 AT3G47670 AT3G62180 AT4G00872 AT4G15750 AT5G51520 AT5G62340 AT5G62350 AT5G62360 PME1 UNE11
